# normal growth on diethylstilbestrol

Organism: Schizosaccharomyces pombe
Source: PomBase single-locus phenotype annotations

A phenotype in which vegetative cell population growth is normal (i.e. indistinguishable from wild type) in a medium containing diethylstilbestrol.

Genes whose perturbation gives this phenotype (10):
- gaf1 (DNA-binding transcription factor, nutrient sensing, zf-GATA-type Gaf1): gaf1delta (deletion, cell growth assay) PMID:33223513
- hri1 (eIF2 alpha kinase Hri1): hri1delta (deletion, cell growth assay) PMID:33223513
- mfs1 (MFS family transmembrane transporter Mfs1): mfs1delta (deletion, cell growth assay) PMID:33223513
- rpl1602 (60S ribosomal protein uL13): rpl1602delta (deletion, cell growth assay) PMID:33223513
- rps1002 (40S ribosomal protein eS10): rps1002delta (deletion, cell growth assay) PMID:33223513
- rps1601 (40S ribosomal protein uS9): rps1601delta (deletion, cell growth assay) PMID:33223513
- rps1802 (40S ribosomal protein uS13): rps1802delta (deletion, cell growth assay) PMID:33223513
- rps2402 (40S ribosomal protein eS24): rps2402delta (deletion, cell growth assay) PMID:33223513
- rps2801 (40S ribosomal protein eS28): rps2801delta (deletion, cell growth assay) PMID:33223513
- tif452 (translation initiation factor eIF4E, 4F complex E subunit): tif452delta (deletion, cell growth assay) PMID:33223513

Identifier: FYPO:0007559
Synonyms: normal cell population growth in presence of diethylstilbestrol; normal cell population growth on DES; normal cell population growth on diethylstilbestrol; normal vegetative cell population growth on diethylstilbestrol
Parent terms: is a normal vegetative cell population growth
